metanephric nephron tubule development
Sus scrofa, Gene Ontology annotations

The progression of a metanephric nephron tubule over time, from its initial formation to the mature structure. A metanephric nephron tubule is an epithelial tube that is part of the metanephric nephron, the functional part of the metanephros.

Identifier: GO:0072234
Parent terms: is a nephron tubule development; is a metanephric tubule development; is a metanephric nephron epithelium development
Child terms with annotated genes: metanephric ascending thin limb development (3); metanephric distal convoluted tubule development (2); metanephric proximal convoluted tubule development (1); metanephric proximal straight tubule development (1); metanephric thick ascending limb development (2); metanephric distal tubule development (3); metanephric loop of Henle development (4); metanephric proximal tubule development (2); metanephric nephron tubule morphogenesis (5)
Aspect: biological process
Evidence codes: IEA electronic annotation

Genes annotated directly (1):
- OSR1 (odd-skipped related transcription factor 1): involved in, IEA

Further genes annotated to more specific terms (8):
AQP1, LGR4, PKD1, UMOD, HES1, POU3F3, HES5, SOX9
